congenital myasthenic syndrome
Rattus norvegicus, Alliance of Genome Resources disease annotations

A neuromuscular junction disease that is characterized by weakness and easy fatiguability resulting from a genetic defect at the junction where the nerve stimulates muscle activity that result in muscle weakness and may affect nerve cells (presynaptic), muscle cells (postsynaptic) or the space between nerve and muscle cells (synaptic).

Identifier: DOID:3635
Synonyms: congenital myasthenia; congenital myasthenia gravi; congenital myasthenia gravis; congenital myasthenic syndrome, dominant/recessive; congenital myasthenic syndromes; congenital slow-channel myasthenic syndrome
Parent terms: is a physical disorder; is a neuromuscular junction disease
Child terms with annotated genes: Compton-North congenital myopathy (1); congenital myasthenic syndrome 22 (1); congenital myasthenic syndrome 8 (1); congenital myasthenic syndrome 15 (1); congenital myasthenic syndrome 7 (3); congenital myasthenic syndrome 12 (1); congenital myasthenic syndrome 20 (1); congenital myasthenic syndrome 1A (2); congenital myasthenic syndrome 3C (1); congenital myasthenic syndrome 3B (1); congenital myasthenic syndrome 3A (1); congenital myasthenic syndrome 5 (1); congenital myasthenic syndrome 10 (1); congenital myasthenic syndrome 14 (1); congenital myasthenic syndrome 9 (1); congenital myasthenic syndrome 6 (1); congenital myasthenic syndrome 21 (1); congenital myasthenic syndrome 19 (1); congenital myasthenic syndrome 17 (1); congenital myasthenic syndrome 11 (1); congenital myasthenic syndrome 13 (1); congenital myasthenic syndrome 2C (1); congenital myasthenic syndrome 2A (1); congenital myasthenic syndrome 16 (1); developmental and epileptic encephalopathy 117 (1); Congenital Myasthenic Syndrome, Fast-Channel (3); Congenital Myasthenic Syndrome, with Facial Dysmorphism, associated with Acetylcholine Receptor Deficiency (2); congenital myasthenic syndrome 4 (1)
Evidence codes: IEA electronic annotation

Associated genes (13):
- Chat (choline O-acetyltransferase): implicated via orthology, IEA based on chata (Dre)
- Chrna1 (cholinergic receptor nicotinic alpha 1 subunit): implicated via orthology, IEA based on chrna1 (Dre), unc-63 (Cel)
- Chrna2 (cholinergic receptor nicotinic alpha 2 subunit): implicated via orthology, IEA based on unc-63 (Cel)
- Chrna4 (cholinergic receptor nicotinic alpha 4 subunit): implicated via orthology, IEA based on unc-63 (Cel)
- Chrna5 (cholinergic receptor nicotinic alpha 5 subunit): implicated via orthology, IEA based on unc-63 (Cel)
- Chrnb3 (cholinergic receptor nicotinic beta 3 subunit): implicated via orthology, IEA based on unc-63 (Cel)
- Chrnd (cholinergic receptor nicotinic delta subunit): implicated via orthology, IEA based on unc-63 (Cel)
- Myo9a (myosin IXA): implicated via orthology, IEA based on MYO9A (Hsa)
- Slc25a1 (solute carrier family 25 member 1): implicated via orthology, IEA based on SLC25A1 (Hsa)
- Syt1 (synaptotagmin 1): implicated via orthology, IEA based on Syt1 (Dme)
- Syt2 (synaptotagmin 2): implicated via orthology, IEA based on SYT2 (Hsa), Syt1 (Dme)
- Syt5 (synaptotagmin 5): implicated via orthology, IEA based on Syt1 (Dme)
- Vamp1 (vesicle-associated membrane protein 1): implicated via orthology, IEA based on VAMP1 (Hsa)

Further genes annotated to more specific terms (20):
- Cast (calpastatin)
- Agrn (agrin)
- Cntn1 (contactin 1)
- Gfpt1 (glutamine fructose-6-phosphate transaminase 1)
- Slc18a3 (solute carrier family 18 member A3)
- Scn4a (sodium voltage-gated channel alpha subunit 4)
- Alg2 (ALG2, alpha-1,3/1,6-mannosyltransferase)
- Dok7 (docking protein 7)
- Dpagt1 (dolichyl-phosphate N-acetylglucosaminephosphotransferase 1)
- Musk (muscle associated receptor tyrosine kinase)
- Rapsn (receptor-associated protein of the synapse)
- Alg14 (ALG14, UDP-N-acetylglucosaminyltransferase subunit)
- Slc5a7 (solute carrier family 5 member 7)
- Colq (collagen like tail subunit of asymmetric acetylcholinesterase)
- Snap25 (synaptosome associated protein 25)
- Chrnb1 (cholinergic receptor nicotinic beta 1 subunit)
- Chrne (cholinergic receptor nicotinic epsilon subunit)
- Prepl (prolyl endopeptidase-like)
- Col13a1 (collagen type XIII alpha 1 chain)
- Lrp4 (LDL receptor related protein 4)
